microRNA set: MED20
Species: Homo sapiens
Database: miEAA, miRTarBase mature

microRNAs (1):
- hsa-miR-124-3p
